Gene set: Pyle disease
Species: Homo sapiens
Database: Enrichr library Rare Diseases AutoRIF ARCHS4 Predictions
Set type: genes associated with a disease
Resource: https://amp.pharm.mssm.edu/geneshot/

Genes (200):
LMO7, LAMC1, NID1, C1QTNF3, MFGE8, CD109, GPC4, KCTD12, ABI3BP, RRBP1, ANO6, SPRR3, SP7, GANAB, RP11-481H12.1, CHAD, DMP1, ABL1, PDIA4, ANTXR1, OGN, PTPRK, CFH, F2RL2, CCN2,
SH3RF3, CFI, PLOD1, CGNL1, CTSK, TNS2, LZTS2, ADAMTS7, LRP5, DOCK6, HYAL2, RAI14, AEBP1, HDLBP, FERMT2, ANGPTL2, EPAS1, GXYLT2, ZSCAN10, SPTBN1, CTNND1, CRNN, OMD, BCAR1, COL3A1,
CCKAR, PRELP, FILIP1L, SLC29A1, MEPE, EFEMP1, RARRES2, LAMB2, SLC12A4, HTRA1, UNC5B, TINAGL1, CCDC3, SERPINF1, BGN, ENPP1, TNFRSF21, LUM, C1R, TF, FGFR4, ANGPTL7, C1S, WWC2, TMTC1,
SFRP4, SLK, C4B, CCDC6, PCOLCE2, PTGIS, MMP15, CRISPLD2, SH3D19, COL5A2, STK24, ITPR2, ROBO4, RANBP3L, BOK, ANKH, PPL, LIN28A, SCGB3A2, YAP1, SOST, AMBP, MCAM, MAP4K4, UACA,
PCDH1, EPYC, SERPING1, PHEX, ITGB5, GASK1B, JCAD, CDH5, SEPTIN10, PODXL, RAB17, CDC42BPB, LTBP1, SH3PXD2A, COL4A2, EOGT, PDGFRL, OSMR, PALD1, FRAS1, CXCL14, DAB2IP, CTHRC1, LAMA4, NCOR2,
ZC3H7B, FGFR1, DAG1, PAH, F2, LRRC15, IBSP, VWA1, TIE1, USO1, PTPRM, SERPINH1, SEPHS1, POU5F1, KIAA1217, TRIM71, EPHB4, MMP11, PXDN, TJP1, COL18A1, ECM2, LTBP2, SLC39A14, SASH1,
NFE2L1, KRT78, LAMA5, A2M, HTRA3, ISM1, MMP13, FKBP10, COL10A1, FZD4, PLOD2, FNDC3B, ITGA2, COL8A1, TJP2, SH3PXD2B, SLC38A2, CNOT12, MXRA5, P4HA3, NOMO1, ITGAV, PLXND1, SLC9B2, VWF,
ITIH2, DSG2, FSCN1, TGFBR2, FLNB, LVRN, EPB41L2, LAMB1, RCC2, HHLA1, PIK3C2A, PLXDC2, ASPN, C4A, AC090094.1, MYO1D, PPFIBP1, SNX33, SRPX2, C13orf42, TRIM28, MYO1B, GALNT1, RBPMS, PROC
